# extracellular vesicle

Organism: Homo sapiens
Source: Gene Ontology annotations
Aspect: cellular component
Further genes annotated only to more specific terms: 2120
Evidence codes: EXP inferred from experiment; HDA high-throughput direct assay; IBA biological aspect of ancestor; IDA direct assay; IEA electronic annotation; ISS sequence or structural similarity

Any vesicle that is part of the extracellular region.

Genes annotated directly (160):
- APOA1: is active in, IBA | located in, HDA (part of cerebrospinal fluid) PMID:24769233
- APOA4: is active in, IBA
- APOA5: is active in, IBA
- APOE: is active in, IBA | located in, HDA (part of cerebrospinal fluid) PMID:24769233; EXP PMID:26387950; IEA
- ARC: located in, ISS
- ARRDC1 (arrestin domain containing 1): located in, IDA PMID:22315426; IDA PMID:27462458
- ARRDC4: located in, ISS; IEA
- ATP1A1: located in, HDA (part of cerebrospinal fluid) PMID:24769233
- ATP1A2 (ATPase Na+/K+ transporting subunit alpha 2): located in, HDA (part of cerebrospinal fluid) PMID:24769233
- ATP1A3: located in, HDA (part of cerebrospinal fluid) PMID:24769233
- ATP1B1: located in, HDA (part of cerebrospinal fluid) PMID:24769233
- ATP2B3: located in, HDA (part of cerebrospinal fluid) PMID:24769233
- C8B: located in, HDA (part of cerebrospinal fluid) PMID:24769233
- CBR1 (carbonyl reductase 1): located in, HDA (part of cerebrospinal fluid) PMID:24769233
- CD9: located in, HDA (part of cerebrospinal fluid) PMID:24769233
- CLTC: located in, HDA (part of cerebrospinal fluid) PMID:24769233
- COL12A1: located in, HDA (part of cerebrospinal fluid) PMID:24769233
- COL6A2: located in, HDA (part of cerebrospinal fluid) PMID:24769233
- COL6A3 (collagen type VI alpha 3 chain): located in, HDA (part of cerebrospinal fluid) PMID:24769233
- CTSF: located in, HDA (part of cerebrospinal fluid) PMID:24769233
- DNAJC3: located in, HDA (part of cerebrospinal fluid) PMID:24769233
- EDIL3: located in, HDA (part of cerebrospinal fluid) PMID:24769233
- EFEMP2: located in, HDA (part of cerebrospinal fluid) PMID:24769233
- F5: located in, HDA (part of cerebrospinal fluid) PMID:24769233
- FBLN2: located in, HDA (part of cerebrospinal fluid) PMID:24769233
- FGA: located in, HDA (part of cerebrospinal fluid) PMID:24769233
- FGB: located in, HDA (part of cerebrospinal fluid) PMID:24769233
- GNAI2: located in, HDA (part of cerebrospinal fluid) PMID:24769233
- GNB1 (G protein subunit beta 1): located in, HDA (part of cerebrospinal fluid) PMID:24769233
- GPM6A: located in, HDA (part of cerebrospinal fluid) PMID:24769233
- GRIA4: located in, HDA (part of cerebrospinal fluid) PMID:24769233
- HAS2: located in, IDA PMID:30394292
- HEXD (hexosaminidase D): located in, IDA PMID:23099419; IEA
- IFT172: located in, HDA (part of cerebrospinal fluid) PMID:24769233
- ITGB2: located in, HDA (part of cerebrospinal fluid) PMID:24769233
- LFNG: located in, HDA (part of cerebrospinal fluid) PMID:24769233
- MAN1B1: located in, HDA (part of cerebrospinal fluid) PMID:24769233
- MFGE8: located in, HDA (part of cerebrospinal fluid) PMID:24769233
- MGAT1: located in, HDA (part of cerebrospinal fluid) PMID:24769233
- MIR100: located in, HDA (produced by hepatocyte; existence overlaps cellular response to virus) PMID:28798470
- MIR101-1 (microRNA 101-1): located in, HDA (produced by hepatocyte; existence overlaps cellular response to virus) PMID:28798470
- MIR103A1: located in, HDA (produced by hepatocyte; existence overlaps cellular response to virus) PMID:28798470
- MIR106A: located in, HDA (produced by hepatocyte; existence overlaps cellular response to virus) PMID:28798470
- MIR106B: located in, HDA (produced by hepatocyte; existence overlaps cellular response to virus) PMID:28798470
- MIR107: located in, HDA (produced by hepatocyte; existence overlaps cellular response to virus) PMID:28798470
- MIR1203: located in, HDA (produced by hepatocyte; existence overlaps cellular response to virus) PMID:28798470
- MIR122 (microRNA 122): located in, HDA (produced by hepatocyte; existence overlaps cellular response to virus) PMID:28798470
- MIR125A: located in, HDA (produced by hepatocyte; existence overlaps cellular response to virus) PMID:28798470
- MIR125B1: located in, HDA (produced by hepatocyte; existence overlaps cellular response to virus) PMID:28798470
- MIR126: located in, HDA (produced by hepatocyte; existence overlaps cellular response to virus) PMID:28798470
- MIR1307: located in, HDA (produced by hepatocyte; existence overlaps cellular response to virus) PMID:28798470
- MIR130A: located in, HDA (produced by hepatocyte; existence overlaps cellular response to virus) PMID:28798470
- MIR135A1: located in, HDA (produced by hepatocyte; existence overlaps cellular response to virus) PMID:28798470
- MIR148A: located in, HDA (produced by hepatocyte; existence overlaps cellular response to virus) PMID:28798470
- MIR151B: located in, HDA (produced by hepatocyte; existence overlaps cellular response to virus) PMID:28798470
- MIR152: located in, HDA (produced by hepatocyte; existence overlaps cellular response to virus) PMID:28798470
- MIR15A: located in, HDA (produced by hepatocyte; existence overlaps cellular response to virus) PMID:28798470
- MIR15B: located in, HDA (produced by hepatocyte; existence overlaps cellular response to virus) PMID:28798470
- MIR16-1: located in, HDA (produced by hepatocyte; existence overlaps cellular response to virus) PMID:28798470
- MIR17: located in, HDA (produced by hepatocyte; existence overlaps cellular response to virus) PMID:28798470
- MIR185 (microRNA 185): located in, HDA (produced by hepatocyte; existence overlaps cellular response to virus) PMID:28798470
- MIR1908: located in, HDA (produced by hepatocyte; existence overlaps cellular response to virus) PMID:28798470
- MIR191: located in, HDA (produced by hepatocyte; existence overlaps cellular response to virus) PMID:28798470
- MIR192: located in, HDA (produced by hepatocyte; existence overlaps cellular response to virus) PMID:28798470
- MIR193A: located in, HDA (produced by hepatocyte; existence overlaps cellular response to virus) PMID:28798470
- MIR194-1: located in, HDA (produced by hepatocyte; existence overlaps cellular response to virus) PMID:28798470
- MIR1973: located in, HDA (produced by hepatocyte; existence overlaps cellular response to virus) PMID:28798470
- MIR198: located in, HDA (produced by hepatocyte; existence overlaps cellular response to virus) PMID:28798470
- MIR19A: located in, HDA (produced by hepatocyte; existence overlaps cellular response to virus) PMID:28798470
- MIR19B1: located in, HDA (produced by hepatocyte; existence overlaps cellular response to virus) PMID:28798470
- MIR20A: located in, HDA (produced by hepatocyte; existence overlaps cellular response to virus) PMID:28798470
- MIR20B: located in, HDA (produced by hepatocyte; existence overlaps cellular response to virus) PMID:28798470
- MIR21: located in, HDA (produced by hepatocyte; existence overlaps cellular response to virus) PMID:28798470
- MIR2113: located in, HDA (produced by hepatocyte; existence overlaps cellular response to virus) PMID:28798470
- MIR214: located in, HDA (produced by hepatocyte; existence overlaps cellular response to virus) PMID:28798470
- MIR215: located in, HDA (produced by hepatocyte; existence overlaps cellular response to virus) PMID:28798470
- MIR22: located in, HDA (produced by hepatocyte; existence overlaps cellular response to virus) PMID:28798470
- MIR221: located in, HDA (produced by hepatocyte; existence overlaps cellular response to virus) PMID:28798470
- MIR222: located in, HDA (produced by hepatocyte; existence overlaps cellular response to virus) PMID:28798470
- MIR2392: located in, HDA (produced by hepatocyte; existence overlaps cellular response to virus) PMID:28798470
- MIR23A: located in, HDA (produced by hepatocyte; existence overlaps cellular response to virus) PMID:28798470
- MIR23B: located in, HDA (produced by hepatocyte; existence overlaps cellular response to virus) PMID:28798470
- MIR24-1: located in, HDA (produced by hepatocyte; existence overlaps cellular response to virus) PMID:28798470
- MIR26A1: located in, HDA (produced by hepatocyte; existence overlaps cellular response to virus) PMID:28798470
- MIR26B: located in, HDA (produced by hepatocyte; existence overlaps cellular response to virus) PMID:28798470
- MIR27A: located in, HDA (produced by hepatocyte; existence overlaps cellular response to virus) PMID:28798470
- MIR27B: located in, HDA (produced by hepatocyte; existence overlaps cellular response to virus) PMID:28798470
- MIR29A (microRNA 29a): located in, HDA (produced by hepatocyte; existence overlaps cellular response to virus) PMID:28798470
- MIR29B1: located in, HDA (produced by hepatocyte; existence overlaps cellular response to virus) PMID:28798470
- MIR29C: located in, HDA (produced by hepatocyte; existence overlaps cellular response to virus) PMID:28798470
- MIR30A: located in, HDA (produced by hepatocyte; existence overlaps cellular response to virus) PMID:28798470
- MIR30B: located in, HDA (produced by hepatocyte; existence overlaps cellular response to virus) PMID:28798470
- MIR30C1: located in, HDA (produced by hepatocyte; existence overlaps cellular response to virus) PMID:28798470
- MIR30D: located in, HDA (produced by hepatocyte; existence overlaps cellular response to virus) PMID:28798470
- MIR30E: located in, HDA (produced by hepatocyte; existence overlaps cellular response to virus) PMID:28798470
- MIR3135B: located in, HDA (produced by hepatocyte; existence overlaps cellular response to virus) PMID:28798470
- MIR320B1 (microRNA 320b-1): located in, HDA (produced by hepatocyte; existence overlaps cellular response to virus) PMID:28798470
- MIR320C1: located in, HDA (produced by hepatocyte; existence overlaps cellular response to virus) PMID:28798470
- MIR320D2: located in, HDA (produced by hepatocyte; existence overlaps cellular response to virus) PMID:28798470
- MIR320E (microRNA 320e): located in, HDA (produced by hepatocyte; existence overlaps cellular response to virus) PMID:28798470
- MIR34A: located in, HDA (produced by hepatocyte; existence overlaps cellular response to virus) PMID:28798470
- MIR3616: located in, HDA (produced by hepatocyte; existence overlaps cellular response to virus) PMID:28798470
- MIR365A: located in, HDA (produced by hepatocyte; existence overlaps cellular response to virus) PMID:28798470
- MIR3678: located in, HDA (produced by hepatocyte; existence overlaps cellular response to virus) PMID:28798470
- MIR3679: located in, HDA (produced by hepatocyte; existence overlaps cellular response to virus) PMID:28798470
- MIR3714: located in, HDA (produced by hepatocyte; existence overlaps cellular response to virus) PMID:28798470
- MIR378C: located in, HDA (produced by hepatocyte; existence overlaps cellular response to virus) PMID:28798470
- MIR378D2: located in, HDA (produced by hepatocyte; existence overlaps cellular response to virus) PMID:28798470
- MIR378E: located in, HDA (produced by hepatocyte; existence overlaps cellular response to virus) PMID:28798470
- MIR378I: located in, HDA (produced by hepatocyte; existence overlaps cellular response to virus) PMID:28798470
- MIR411: located in, HDA (produced by hepatocyte; existence overlaps cellular response to virus) PMID:28798470
- MIR422A: located in, HDA (produced by hepatocyte; existence overlaps cellular response to virus) PMID:28798470
- MIR4257: located in, HDA (produced by hepatocyte; existence overlaps cellular response to virus) PMID:28798470
- MIR4324: located in, HDA (produced by hepatocyte; existence overlaps cellular response to virus) PMID:28798470
- MIR4467: located in, HDA (produced by hepatocyte; existence overlaps cellular response to virus) PMID:28798470
- MIR4476: located in, HDA (produced by hepatocyte; existence overlaps cellular response to virus) PMID:28798470
- MIR4481: located in, HDA (produced by hepatocyte; existence overlaps cellular response to virus) PMID:28798470
- MIR4484 (microRNA 4484): located in, HDA (produced by hepatocyte; existence overlaps cellular response to virus) PMID:28798470
- MIR4505: located in, HDA (produced by hepatocyte; existence overlaps cellular response to virus) PMID:28798470
- MIR451A: located in, HDA (produced by hepatocyte; existence overlaps cellular response to virus) PMID:28798470
- MIR4632: located in, HDA (produced by hepatocyte; existence overlaps cellular response to virus) PMID:28798470
- MIR4638: located in, HDA (produced by hepatocyte; existence overlaps cellular response to virus) PMID:28798470
- MIR4741: located in, HDA (produced by hepatocyte; existence overlaps cellular response to virus) PMID:28798470
- MIR4749: located in, HDA (produced by hepatocyte; existence overlaps cellular response to virus) PMID:28798470
- MIR4787: located in, HDA (produced by hepatocyte; existence overlaps cellular response to virus) PMID:28798470
- MIR494: located in, HDA (produced by hepatocyte; existence overlaps cellular response to virus) PMID:28798470
- MIR513A1: located in, HDA (produced by hepatocyte; existence overlaps cellular response to virus) PMID:28798470
- MIR658: located in, HDA (produced by hepatocyte; existence overlaps cellular response to virus) PMID:28798470
- MIR921 (microRNA 921): located in, HDA (produced by hepatocyte; existence overlaps cellular response to virus) PMID:28798470
- MIR92A1 (microRNA 92a-1): located in, HDA (produced by hepatocyte; existence overlaps cellular response to virus) PMID:28798470
- MIR92B (microRNA 92b): located in, HDA (produced by hepatocyte; existence overlaps cellular response to virus) PMID:28798470
- MIR93 (microRNA 93): located in, HDA (produced by hepatocyte; existence overlaps cellular response to virus) PMID:28798470
- MIR99A: located in, HDA (produced by hepatocyte; existence overlaps cellular response to virus) PMID:28798470
- MIRLET7A1: located in, HDA (produced by hepatocyte; existence overlaps cellular response to virus) PMID:28798470
- MIRLET7B (microRNA let-7b): located in, HDA (produced by hepatocyte; existence overlaps cellular response to virus) PMID:28798470
- MIRLET7C: located in, HDA (produced by hepatocyte; existence overlaps cellular response to virus) PMID:28798470
- MIRLET7D: located in, HDA (produced by hepatocyte; existence overlaps cellular response to virus) PMID:28798470
- MIRLET7I: located in, HDA (produced by hepatocyte; existence overlaps cellular response to virus) PMID:28798470
- OGN: located in, HDA (part of cerebrospinal fluid) PMID:24769233
- OLFML3: located in, HDA (part of cerebrospinal fluid) PMID:24769233
- PCMT1: located in, HDA (part of cerebrospinal fluid) PMID:24769233
- PDCD6IP: located in, HDA (part of cerebrospinal fluid) PMID:24769233
- PEG10: is active in, ISS
- PHOSPHO1: located in, ISS; IEA
- PKM: located in, HDA (part of cerebrospinal fluid) PMID:24769233
- PMEL: located in, EXP PMID:26387950; IEA
- PRELP: located in, HDA (part of cerebrospinal fluid) PMID:24769233
- RAB3A: located in, HDA (part of cerebrospinal fluid) PMID:24769233
- RBP3: located in, HDA (part of cerebrospinal fluid) PMID:24769233
- SDCBP: located in, HDA (part of cerebrospinal fluid) PMID:24769233
- SERPINE2: located in, HDA (part of cerebrospinal fluid) PMID:24769233
- SLC11A2: located in, IDA PMID:27462458; IEA
- SLC12A2: located in, HDA (part of cerebrospinal fluid) PMID:24769233
- SLC39A12: located in, HDA (part of cerebrospinal fluid) PMID:24769233
- SLC5A5: located in, HDA (part of cerebrospinal fluid) PMID:24769233
- SPTAN1: located in, HDA (part of cerebrospinal fluid) PMID:24769233
- TFRC: located in, HDA (part of cerebrospinal fluid) PMID:24769233
- TUBB2A: located in, HDA (part of cerebrospinal fluid) PMID:24769233
- TUBB4B: located in, HDA (part of cerebrospinal fluid) PMID:24769233
- VCL: located in, HDA (part of cerebrospinal fluid) PMID:24769233

Identifier: GO:1903561
Parent terms: is a vesicle; is a extracellular membrane-bounded organelle
Child terms with annotated genes: extracellular exosome (2176); prominosome (2); microvesicle (11)
